Organism: Homo sapiens
Source: Human Phenotype Ontology gene annotations

Genes with this phenotype in their diseases (1):
- PAH (phenylalanine hydroxylase): phenylketonuria (OMIM:261600)

Phenotype: Elevated urinary phenylpyruvic acid level
An abnormally increased amount of phenylpyruvic acid in the urine.
Identifier: HP:0034458
Synonyms: Phenylpyruvic acid high in urine
Parent terms: is a Elevated urinary carboxylic acid
